# NCI-H1437

Organism: Homo sapiens
Source: Enrichr library DepMap WG CRISPR Screens Broad CellLines 2019
Set type: genes whose CRISPR knockout reduces the fitness of a cancer cell line
Resource: https://depmap.org/

Genes (403):
HBS1L, CDK4, SMAD6, PDSS1, PYURF, PCNT, UBALD1, PARN, ABT1, RBX1, COX6A2, TYMS, XRCC1, INTS12, TMEM242, NFYA, SP1, MTRFR, PRAMEF17, PDS5A, UQCR10, REXO2, TAF12, NDUFAF4, SIVA1,
DPH2, PXN, NDUFA13, ASPM, COX4I1, SPRR2G, MAP3K11, FGFR1OP2, SAMD4B, APC, PIK3CA, ANKRD52, PFDN4, CARM1, RPUSD4, ATP5PF, MACIR, MBTD1, FANCF, CDC25B, DNAJA1, FDX2, CLPP, SLC39A10, GNAQ,
TBC1D31, PUM1, SLC52A1, MRPL46, MIIP, NDUFB9, GGNBP2, TMT1A, KRT6A, NDUFAF7, PEF1, UBE2S, TRAF2, ZFAND5, ZC3H13, CHTOP, DMKN, ACOT12, SUCO, FUT2, PPP2R2A, FDX1, NDUFV1, TIMMDC1, PRP4K,
TRMT10C, UBE4B, EML2-AS1, SOCS3, SH3RF2, RAD1, MRPL22, MT2A, KRT17, RNF31, IRS2, MRPL47, SLC2A1, TRUB2, CEP135, ATG9A, PSPC1, SREBF1, CASC3, TSC22D2, LINC02875, MRPS18C, CRAMP1, PCNX3, CPAMD8,
ZNF593, NDUFA10, TFAP2C, TEPSIN, NDUFB3, SPAG5, OPA1, TBP, PALB2, NFU1, GOLGA8N, ADAT3, RAC3, SNRPB2, NDUFS1, ISCA1, NDUFA9, MED25, MRPL30, GPATCH1, CCDC6, EAPP, NSUN4, MAP1LC3B, NDUFAF1,
SGO2, MRPL37, DPY30, BLOC1S3, TPM4, FOXL2, PKN2, COX19, FECH, FOXK1, SELENOW, CS, ABCB10, UXS1, WDR83, SPACA7, PRODH2, CCDC77, CIRSR, ABCG1, MAP2K7, RMND5A, MRPL1, WDR48, KRTAP10-9,
MARCHF5, PIGH, HMBS, ZBTB7B, VAC14, TFAP4, ANKRD54, CA5A, CBLN1, GIGYF2, MRPL23, MMP19, CD2BP2, COX11, CEBPB, FOXRED1, DNM1, CCDC12, EVA1C, SMARCD1, IRX3, GADD45GIP1, EXTL1, TAF1A, RRAGA,
MTRF1L, ADNP, MYLK2, DMAC1, ATXN7L3, NBPF15, OTX1, RPUSD3, ZNF622, DNMT1, TMEM127, NUDT16L1, ASF1B, BCCIP, TACR1, PDSS2, PTCD1, DOLPP1, HNF1B, DDX28, PRPF39, CLUH, SLBP, COQ7, LIAS,
MYCBP, FABP5, FSCN2, EIF4EBP1, FSAF1, OXA1L, ZC3H4, GFM2, DET1, ZNF629, BIRC6, YPEL1, GPAT2, RREB1, GTF2H2, TMEM97, MRPL58, MTERF4, CARD10, SUPT20H, POM121, NFE2L2, ACLY, DIDO1, KIF2C,
BTF3, RANBP3, NDUFS8, TRIM49C, UBE2C, TNPO1, MGA, SMAGP, ECSIT, H1-4, CERCAM, MED27, MAP1LC3A, COP1, RFFL, HDAC7, DROSHA, SYVN1, RBFA, NKX2-5, MRPL24, CASZ1, NDUFS7, DDX39B, FASN,
NGRN, ATP5PB, MPV17L2, MALSU1, LUC7L2, NDUFC2, NDUFS6, CCP110, JUNB, NUFIP1, WASHC3, ACTL7A, COX18, GTF2F1, VCPIP1, ZFP36L2, TGIF1, WBP1L, TADA1, TSSK3, SCO1, NSRP1, MRM2, SYNCRIP, CAMKK2,
GIGYF1, TRNAU1AP, KPNA6, OSBP, LENG1, PCED1B, NDUFS3, UBE2Z, NDUFA3, RAB13, CAB39, TEFM, TAMALIN, ESPN, ATP5F1A, FAM89B, NDUFV2, SHFL, RFC1, MRPS28, TAF5L, COQ5, PRODH, ZNF133, DDX19B,
NDUFB7, EGLN1, PABIR1, GTPBP8, IGF1R, GTF2I, NUP50, LIPT1, CWC25, XPR1, COX6B1, FEM1A, GOLGA6L10, MEX3A, SMUG1, FOXA1, RRAGC, MRPS30, FURIN, CDCA3, NDUFB2, IRF2BP2, HSD11B1L, PTDSS1, PSME3,
POM121C, MTG1, PPME1, NDUFA5, PDK2, NPIPA5, NDUFC1, MRPL51, LTBP3, OGFR, DERL1, PCM1, C1orf74, TBC1D28, KRTAP19-3, CSDE1, PITRM1, MRPS2, STX4, MED15, UPF3A, BRD2, COX6A1, BRAT1, SMARCA4,
HMOX2, SLC4A5, GATC, PARL, DMRTA2, OR2A1, PRKAR2A, NPIPB6, PGPEP1, POLE3, IBA57, ZC3H11A, SNRPA, HNRNPA1L2, DLD, TADA2B, RPL13A, NDUFB5, BOLA2, PRAMEF5, COX10, GON4L, MPHOSPH6, EPC1, ACACA,
KRTAP4-7, MED31, EPC2, ATP5PO, HS6ST1, MFN1, TVP23C, CSH2, FOXM1, DFFB, SP9, NUP37, VPS4A, SMG8, WRAP73, TAF6L, LRRC75A, ZDHHC7, PDE12, COA5, MRM3, SAP130, MEMO1, NDUFAF5, KMT2D,
STRA13, RAB10, MRPL44
